microRNA set: GO0001666 response to hypoxia
Species: Mus musculus
Database: miEAA, miRWalk GO mature

microRNAs (49):
- mmu-let-7b-5p
- mmu-miR-103-3p
- mmu-miR-107-3p
- mmu-miR-122-5p
- mmu-miR-124-3p
- mmu-miR-125b-5p
- mmu-miR-128-3p
- mmu-mir-132
- mmu-miR-132-3p
- mmu-miR-136-5p
- mmu-miR-137-3p
- mmu-miR-140-5p
- mmu-miR-145a-5p
- mmu-miR-146a-5p
- mmu-miR-149-5p
- mmu-miR-150-5p
- mmu-miR-15a-5p
- mmu-miR-16-5p
- mmu-miR-17-5p
- mmu-miR-181a-5p
- mmu-miR-18a-5p
- mmu-miR-19b-3p
- mmu-miR-200a-3p
- mmu-miR-200b-3p
- mmu-miR-200c-3p
- mmu-miR-20b-5p
- mmu-miR-219a-5p
- mmu-miR-221-3p
- mmu-miR-223-3p
- mmu-miR-23b-3p
- mmu-miR-24-3p
- mmu-miR-26a-5p
- mmu-miR-27b-3p
- mmu-miR-297a-5p
- mmu-miR-29b-3p
- mmu-miR-301b-3p
- mmu-miR-30e-5p
- mmu-miR-324-3p
- mmu-miR-340-5p
- mmu-miR-34b-5p
- mmu-miR-362-5p
- mmu-miR-425-5p
- mmu-miR-429-3p
- mmu-miR-451a
- mmu-miR-541-5p
- mmu-miR-758-3p
- mmu-miR-7b-5p
- mmu-miR-9-5p
- mmu-miR-93-5p
